caudal fin blood vessel
Danio rerio, FishEnrichr library Phenotype GeneRIF Predicted zscore

Set type: genes predicted for the term from their co-expression with genes already linked to it

Genes (64):
fzd2, spns2, zeb2a, col4a6, wls, tgfb1b, rasl11b, col2a1a, meis1b, cavin1b, dysf, ctsk, sox9a, nr5a2, heatr1, tgfb3, macf1a, fgfr2, mcc, rap1b, ilk, cav1, myh9a, lpp, fn1b,
hsf4, mmp2, klf6a, fli1, msna, ccdc80, ngs, agr2, sparc, creb3l2, mkxa, smad1, cbfb, heg1, sele, itga2b, wnt16, ccn2a, yap1, loxl3b, mmp14b, vegfc, dusp6, shha, net1,
egf, vclb, krt8, col11a2, col4a5, myh11a, col18a1a, gfi1b, ackr3b, abcc6a, plod1a, shhb, tbx2b, sdc2
